nemaline myopathy 9
Mus musculus, Alliance of Genome Resources disease annotations

A nemaline myopathy characterized by onset in early infancy of muscle weakness with variable severity that has material basis in homozygous or compound heterozygous mutation in the KLHL41 gene on chromosome 2q31.

Identifier: DOID:0110929
Synonyms: NEM9
Parent terms: is a autosomal recessive disease; is a nemaline myopathy
Evidence codes: IEA electronic annotation

Associated genes (1):
- Klhl41 (kelch-like 41): implicated via orthology, IEA based on KLHL41 (Hsa)
